microRNA set: NONHSAG000324
Species: Homo sapiens
Database: miEAA, NPInter mature

microRNAs (4):
hsa-miR-31-5p hsa-miR-423-5p hsa-miR-485-3p hsa-miR-491-3p
